Organism: Canis lupus familiaris
Source: Gene Ontology annotations
Aspect: molecular function
Evidence codes: IBA biological aspect of ancestor; IEA electronic annotation

Genes annotated directly (1):
- SELENOT (selenoprotein T): enables, IEA; IBA

Genes annotated directly: enables, IEA (4):
NXN, TXNRD3, TXNRD1, TXNRD2

GO term: thioredoxin-disulfide reductase (NADPH) activity
Catalysis of the reaction: thioredoxin-dithiol + NADP+ = thioredoxin-disulfide + H+ + NADPH.
Identifier: GO:0004791
Synonyms: NADPH:oxidized thioredoxin oxidoreductase activity; thioredoxin reductase (NADPH) activity; thioredoxin-disulfide reductase (NADP) activity
Parent terms: is a antioxidant activity; is a protein-disulfide reductase [NAD(P)H] activity
